Set: Venezuelan equine encephalitis
Species: Homo sapiens
Database: Enrichr library Rare Diseases AutoRIF Gene Lists
Set type: genes associated with a disease
Resource: https://amp.pharm.mssm.edu/geneshot/

Genes (169):
ABO ACR ADAR ADO AFM AGO2 ANG ATF4 AVP BCR BID BIRC5 BLM BTK C3 C5 C6 CALY CAPS CASP3 CAST CCL2 CCL5 CCR2 CCR5
CD14 CD200 CD4 CD44 CD63 CD69 CD86 CDR1 CEACAM5 CFP CGAS CHAD CHIA CPE CX3CR1 CXCL10 CXCL11 CXCR4 DDIT3 DDX1 DDX3X DDX60 DERA DROSHA EGR1
EIF4E ERBB2 F2 F5 FGF13 FH FMR1 FOLH1 FOS FST FURIN FXR1 FXR2 G3BP1 G3BP2 GAL GALE GCA GPI GSK3B GSN HLA-A HLA-DRB1 HPD HPSE
ICAM1 IDS IFI27 IFI44L IFI6 IFIH1 IFIT1 IFITM1 IFITM2 IFITM3 IFNAR2 IKBKB IL32 IL4 INA IRF1 IRF2 IRF3 ISG20 JAK1 JAK2 KIT KPNB1 KY LBP
LIMK1 LPA LY6E MACROD1 MACROD2 MAK MAP3K14 MAVS MCOLN2 MIF MIP MMAB MOG MOK MOS MOV10 MSN MSRB1 MYD88 NAMPT NES NOS2 OASL PALM PARP10
PARP12 PDF PINK1 PLG POR PRNT PSCA RAN REN RHO RIGI RIOX2 RPE RPE65 RPS6 RTP4 S100B SARS1 SP2 SP4 SP6 SPR STAT1 STAT2 SUN2
TAT TENT5C TERT TF TG TICAM1 TIMP1 TLR2 TLR3 TLR4 TLR7 TLR8 TNF TNFSF14 TOX TREX1 TRPM2 TTPA TYK2
